Organism: Homo sapiens
Source: Harmonizome dataset GeneRIF Biological Term Annotations
Set type: biological term
Association: gene-biological term associations from literature-supported statements describing functions of genes
Measurement: association by literature curation

Genes (7):
SPRY2, SPRY3, TRIM5, ASH2L, RANBP9, TRIM22, SPRY1

Gene set: spry
